# taurocholic acid

Organism: Homo sapiens
Source: Probes & Drugs

Targets (8):
- SLC10A1 (solute carrier family 10 member 1): cellular pActivity 5.28
- SLCO1C1 (solute carrier organic anion transporter family member 1C1): inhibitor
- SLC10A2 (solute carrier family 10 member 2): modulator; cellular pActivity 4.38
- SLCO1A1: cellular pActivity 4.73
- AMPC: biochemical pActivity 4.7
- GPBAR1 (G protein-coupled bile acid receptor 1): modulator; cellular pActivity 5.3
- CEL (carboxyl ester lipase): inhibitor
- SLCO1A4: cellular pActivity 4.41
